Phenotype: Stage 1 chronic kidney disease
Species: Homo sapiens
Database: Human Phenotype Ontology gene annotations
Description: A type of chronic kidney disease with normal or increased glomerular filtration rate (GFR at least 90 mL/min/1.73 m2).
Identifier: HP:0012623
Parent terms: is a Chronic kidney disease

Genes with this phenotype in their diseases (3):
- UMOD (uromodulin): familial juvenile hyperuricemic nephropathy type 1 (OMIM:162000, 23/29)
- PKDCC (protein kinase domain containing, cytoplasmic): rhizomelic limb shortening with dysmorphic features (OMIM:618821, 1/2)
- IFT122 (intraflagellar transport 122): cranioectodermal dysplasia 1 (OMIM:218330, 1/2)
